Abnormality of the clavicle
Homo sapiens, DisGeNET, all sources

UMLS: C4021792
Class: Anatomical Abnormality

Score 0.1 to 0.3 (42):
CTSK, SLC26A2, EYA1, FGFR1, FGFR3, GJA1, GLI3, IDUA, LRP5, TNFRSF11B, PAX1, DPF2, SMARCA4, SMARCB1, SMARCC2, SMARCE1, SOX4, SOX11, TBX5, TBX3, NAA10, ARID1A, TNFRSF11A, IFT140, SETBP1,
IFT172, SOST, DYNC2LI1, SUFU, BCOR, DYNC2I1, ARID1B, IFT80, WDR19, FKBP10, DYNC2H1, TTC21B, ANTXR1, DYNC2I2, CEP120, ARID2, KIF7
